r4 part of lateral pontine nuclei
Mus musculus (genes given as human orthologs), Harmonizome dataset Allen Brain Atlas Adult Mouse Brain Tissue Gene Expression Profiles

Set type: tissue
Association: gene-tissue associations by differential expression of gene across tissues
Measurement: gene expression by in situ hybridization

High expression (1399):
GMPPA, ATXN10, GET3, NKAIN1, CLTA, OR51I1, CLEC4M, ARHGAP21, PAPSS1, PTGES3L, OSBPL6, SPMIP9, NFASC, FLT4, ABCF1, ILRUN, TEX26, THOP1, TSC2, SEMA6D, GHITM, ATP6V0A1, TXNDC9, ZYX, GPR143,
OXLD1, TMED4, ZNF335, MFN2, TAS1R1, ITPRIPL1, TNFSF14, FGF21, PRPF8, FEZ2, ZNF260, SSR2, TANGO2, PCNP, PARP14, CD302, SYNJ2, SMS, RRP12, SDR39U1, COL27A1, ZNF106, PSMC6, NFX1, RTN2,
MAB21L3, GRM8, STEAP3, TICRR, TSLIG3C, STX6, PRRT4, ITGB5, PRICKLE3, CDH7, PTDSS2, CUEDC2, MIP, STK11IP, MRPL45, YTHDF3, LDLRAP1, ESRRG, PAPLN, PTPN23, TMEM59L, MAP1B, LIPH, PIK3R3, ZBTB24,
RTBDN, XPNPEP1, MRPS5, FKBP11, OMA1, PLPP4, EIF3A, UBR7, SLC4A9, EDN3, GLCCI1, AGAP1, PRAM1, RIDA, PFN2, FGFR1, EXOC2, ZFAND2A, HS3ST1, CCT7, CRTAC1, NAB1, AQR, BPIFB6, CDCP2,
RBM17, RARS1, NDUFB10, ZNF296, EMILIN2, OPA1, FANK1, TANC1, DBT, LETMD1, UAP1, SNX8, BAX, AMER1, CLK3, CAMTA1, NDUFA12, CABP2, IRX2, RASGRF1, S100A14, FLYWCH1, CASP2, BDNF, PIN1,
ARRDC5, GTF3C5, TCIRG1, EIF4E2, OVCH2, SLC7A2, COPE, FGF2, C3orf38, SERPINI2, ZBTB25, DET1, ELOF1, RTN3, CRPPA, CFAP36, PAFAH1B1, ARHGAP24, ZNF800, CBX4, EMC6, CCDC22, TRNP1, WDR46, MPV17L2,
STC1, RAF1, RIOK2, CPLX4, SCG3, TMCC2, TRIM39, TRDN, SLC28A2, ELMO1, LIMS1, FAM199X, KASH5, KAT2B, UPF3B, KCTD15, CASP14, ADAMTS2, PDCD11, NR6A1, COQ10B, INA, NEK8, P2RY10, EGLN2,
PGLYRP2, PRMT2IP, GSDME, ACSL6, TGDS, UCKL1, MAFG, PPIH, CCDC102A, NHP2, WDR27, GLYR1, USP15, ACTG2, CDAN1, SYTL1, SPINDOC, ACRBP, TARS1, PDZK1IP1, CD200R1, ZNF346, GCGR, CYGB, PEX14,
CCL22, CTDSPL2, LRP3, DTYMK, KATNBL1, GRINA, GNAT1, NMUR1, EGFL8, TMEM80, GTPBP10, ADAM9, SCP2, MFSD6, NEK5, ANKRD11, MTRES1, PGAP4, SKP1, NAPB, ARL8A, FLVCR2, BFAR, MAP3K4, KIAA1614,
ZNF750, HSD17B7, TMEM53, ABCC12, CISD2, PTGES3, UBE2V1, RABGEF1, RABEPK, RETSAT, DNAAF11, ADGRG7, PLIN4, TOPBP1, ENOX2, FSTL1, TATDN1, TRAPPC2, ADAMTSL3, CDH23, TSFM, TMUB1, POLR2C, VWA8, NOS2,
TIMM10B, SYTL4, LSM10, DUS1L, HOXB13, RNF166, TOR1AIP2, LRFN3, NAT1, GOLGA7B, MRPL17, GPAT2, PICALM, RBBP8, CHGB, CDC42EP1, CLN6, HOXC8, DLAT, PELO, VPS37C, NDUFB9, FAM76A, C10orf88, IDH2,
LAMA1, CYP11A1, NUAK1, VPS37A, TRMT6, NLRP5, PTTG1, MRPL12, KLF11, GFI1B, CCS, MSH2, ATAD2, ZFP36, DDI2, SOCS5, FGF9, IQSEC1, STIM1, COL14A1, RNASEH2A, MAP3K9, NDUFB4, PIK3CA, SBNO2,
SCN1B, MANBAL, LRBA, TKFC, MON1B, LLPH, PAQR8, DNAJC24, NDUFV3, MAP7D2, MYH10, SOX15, NRG4, SSTR1, IL2RA, AMACR, ZNF2, PRELID3B, STYXL1, BACC1, ANKRD61, UBLCP1, WDR76, TMEM87B, LMO1,
FAM162A, ATP6V0E2, ARHGAP4, SHROOM1, MAPK6, ADH7, TUBG2, SIAH3, METTL24, SLC26A11, UBQLNL, SMAD2, RBM46, BCS1L, NCKAP1, FABP3, MARCHF1, GLIS1, SPTLC1, ST6GALNAC4, OLFM1, HAGHL, ZZEF1, ALOXE3, SLC9A7,
RORC, HOXC10, TIRAP, GLE1, FPGS, ZC3H11D, C2orf76, PRR5, MEPCE, LMNA, MMRN2, PUF60, METTL14, HSPA4, DRG1, ZDHHC19, BHLHA15, RGS6, XKR6, PAFAH2, COL12A1, OR51T1, COX4I1, BANK1, CEP41,
ZZZ3, PPFIA3, NOP56, TMEM38B, ADAT2, NXNL2, ARG1, ZNF598, AZIN1, CTSB, KLHL24, GSDMD, TNK2, BET1, SLC3A2, ZNF726, FBP1, WDR41, SARNP, ABCA7, PLEKHF1, NOX4, FAABTP, DUSP19, SIAH2,
MIEN1, BRIX1, LARS2, CYP2E1, FLYWCH2, LAIR1, KIF5A, MCM5, LUC7L, WSCD1, TMEM219, COX10, GOLT1B, TRAPPC2L, GFRA4, VARS1, TSPYL4, TXNL4A, GLP1R, MPND, CELA1, NAPRT, DLX3, SPAG1, WWC1,
SLC33A1, PRDM6, DHRS1, CCL21, USP16, ATG10, MAPKAP1, TASP1, KDF1, IARS2, PIAS2, ETAA1, VWA5B2, SLAMF7, GTF2E2, TNK1, DCP2, EBP, PHF23, CCRL2, HAUS8, DCAF15, LTB4R, ARHGAP22, SLC45A3,
ABCF2, AARSD1, ARHGAP35, SLC38A2, MEP1A, PPP4C, SLC9A8, ZC2HC1C, ART5, GPRC5B, USP48, ZCCHC2, GGT1, HACL1, ERCC4, HSPA4L, TMEM125, UNG, CSNK1E, GLO1, SLC27A4, RNF121, GPN3, FAM89B, ATP5F1D,
MATN1, FAM228A, ANKRD49, GPR152, TBX19, BABAM2, CMAS, CTHRC1, IL17RD, NELFE, JADE1, SYT15, HLTF, TAS2R1, ESCO2, MARF1, ARRDC1, LATS1, GRIN2D, TRIM68, CDK2AP1, FAM167B, NSD2, ISG15, ACOXL,
CYP1B1, BEND5, ZFYVE9, TMEM242, GSTM4, HLA-A, NHERF2, GINS4, CIC, GDAP2, KGD4, NAB2, MCM2, EFR3A, ATP5PF, CYTH4, UBE2I, FGD6, MRPS18B, CORO1C, PIK3C2G, HERC2, HSD3B2, ZC3HC1, SLC30A9,
PPP2R5B, SHC3, GTF3C1, ATP10B, ARHGEF10L, ATP6V1F, SETD1A, SCAMP5, TAFA3, TNRC6A, DCDC2, RGL2, MED31, UHRF1, ALG9, ADI1, FHIP2A, SPATA6, TXN2, BBLN, FBXL4, BCL7B, MMP11, DNAJA3, GTF2B,
FSIP2, SCOC, CCR9, MRPS21, RGP1, CIZ1, FARS2, CUL4A, HTR3B, ANXA5, SLC25A45, CMC2, ADAT1, RIPPLY2, CNGA2, INTS9, DEPP1, AGFG2, RNASE4, DDIT4L, TIGD3, THOC2, EFHD2, MFSD6L, AKAP10,
KIN, PMS1, NAA60, ARFGEF1, BPGM, TPPP3, ZCCHC7, CADPS, FCHO2, SOCS2, CLDN6, KCNH5, DHRS11, KLC4, ADORA3, PRICKLE2, FKBP3, CXCL16, CHRM2, POFUT4, SV2B, TMIGD1, SELENOO, PCDHA12, ALDOA,
DHX57, DNAJB14, CATSPERG, MYL2, GPT, ZMAT5, LPCAT1, BCL2L10, MACROD1, CARHSP1, PCYOX1L, DEPDC1B, TRIP4, ITIH4, ESPL1, KCTD2, AKAP3, LIAS, BMP15, DCAF17, ISCA1, KIAA0513, PCBD2, GTF2F2, PRRT3,
ASPRV1, CPNE1, FUCA2, ETFDH, ASGR2, TSPAN17, TNN, TBC1D23, GCLC, DERA, SLC22A12, PTGR1, MGAT5, EHD1, RPRD2, PARVG, GALK1, NSUN5, RPS6KB1, N4BP2L1, APOBEC3B, UNC119, NR2C2AP, RFC3, BCL9L,
TNFRSF21, EIF6, SPEF1, EPB41L5, LOC101929469, RASSF2, CANT1, RAB8A, DCPH1, LOXL2, ALMS1, LRRC10, G3BP1, TRIM29, POLK, UBE2Q2, DDB2, TMEM143, KRT25, CASP8, MMP9, PPP1R9B, PAK1, DDX39B, ACCS,
ATG7, PNPLA2, TLE2, PLBD1, MZT2A, PROC, NTMT1, METAP1D, SMG9, JCAD, BCO1, STAMBPL1, COX16, ZNF35, IDNK, NUTF2, MRPS35, SOS2, EXOSC2, FIBP, GPR150, ARHGAP17, SYCP3, PSMB1, SNAPIN,
TAS2R60, SLC17A2, C1QTNF5, EMP3, POU2AF1, MTF1, LIPM, NAV1, TIMM50, CDKL4, PAK2, PTPN14, DDX27, VAX2, GTF2A2, CRP, DDRGK1, PSCA, MRPS22, FES, DLL1, GFPT2, BAMBI, NUP133, ACTG1,
CCDC6, LDHC, ILKAP, PAFAH1B2, VPS11, SMPD2, TMEM161B, NFATC2, TNPO3, SAMD3, RPS13, STARD5, FMO5, SOX21, GP2, CREB3L1, KCNH2, GFUS, PGM2, MSR1, C3AR1, PACS2, THEM5, LINGO4, TFB1M,
LYSMD1, SMPD4, SNX11, GNB1L, AP4B1, SLC34A1, MTOR, HCK, NANP, CD226, EVA1A, FASTK, INTS1, DDIAS, NRBP1, HAUS4, FANCC, CD48, SGCG, B3GALT4, CCDC186, PABPC4, CPA1, SMURF1, SIPA1L2,
YIPF4, CSDC2, FASLG, CARF, NDST4, FAM221A, CALR3, TKTL2, RNF152, ARMCX2, MKRN1, ADGRG2, ABHD5, GFI1, CDC73, CNN1, RNMT, ATP5PD, FAIM2, TOP3B, LMBR1L, MRPL41, PCGF3, EIF2B3, MME,
MAST1, LECT2, MAP3K13, TRIM54, STK31, SERPING1, TMEM9B, ATP6V0A4, KIF1A, GGACT, SLC2A6, EDA2R, PROKR2, RUSC1, RHOG, SERINC3, FGF1, CCDC93, KAT8, ARL6IP1, LRAT, SF3A1, TUT1, UPK3B, CRX,
SLC39A4, SALL4, BAK1, NUBP1, MRAP2, MCRS1, AIF1L, TRMT5, OR5I1, COX14, IL20RA, SLC29A3, NFIL3, TBC1D31, SYT13, GNGT2, ICAM4, COTL1, UPK3BL1, RPS27A, TADA2A, CCDC13, DHRS3, MUC6, MOSPD1,
UFD1, ADAMDEC1, EMG1, SPINT4, ZMAT2, VPS53, ATP11B, TPD52L3, SDHAF2, HSF2, TOB2, SLC38A7, RETREG1, CAVIN2, G2E3, IKBIP, ASPDH, LIPE, NFYC, URGCP, ABCD4, COASY, PACSIN2, UNC5A, SFT2D2,
TMA16, LY6G6D, SORCS3, RASSF6, NEUROG3, ETHE1, TEX55, TMPRSS3, CHIC2, LSM4, DHRS9, C8orf33, ACOT4, CDK4, NFATC1, CHD4, GDI2, BECN1, CSNK2B, SYCN, TNNI3, FAM168B, SLC7A6OS, GSTA3, MAPK9,
PRPF19, NOTCH3, MBNL3, RBMX2, KRT14, ACSM3, CHD2, CD209, SSU72, KMT2B, MARCHF2, OCEL1, EIF3B, AVPI1, LITAF, POLE3, FGG, NEFL, UGT1A3, MIA2, ANAPC4, TP53RK, TTC9, TMEM37, PLET1,
DDT, CCL19, TGM1, SHOC1, ITPKC, FFAR3, CYP4F22, EZH1, REN, SH3TC2, MS4A3, CFAP68, MCMDC2, TSC22D4, EMILIN3, APBA1, METTL6, CAMK2D, TSEN54, PUM3, MIB2, DSG3, XIRP2, BAIAP2L1, ANKRD33,
CREM, ZWILCH, SLC15A2, GFAP, VWA5A, UBE2F, SLC11A2, NELFB, AKAP14, ACTN4, CETN3, HIF3A, MFAP2, RNF139, MAZ, TAF6L, ARHGEF2, FBXO32, ARMH1, TRIB3, BHLHA9, SPATA16, POU2AF2, MTHFD2, PDHB,
MBTD1, NAA35, KLK3, CDK2, NT5C1B, PLIN5, DNAJC17, COPS7A, NEU2, EFL1, MTMR10, CD74, EAF2, TRMT10C, SART3, YIPF7, CMTM3, ASB12, DEPTOR, PCDHB14, GDAP1L1, ATP10A, HAPLN4, EFHD1, SLC20A1,
MEDAG, GIT1, QPCT, DHDH, TNFRSF17, SLC35G6, ZNF24, GADL1, CYP24A1, ASPN, OXR1, SLC51A, NGDN, SDC4, TMBIM4, CFAP221, NOTUM, NEMP2, RAB19, FRMD5, SLC25A42, TMEM266, RNF24, IDH3B, TBX2,
CHCHD10, GMDS, HGSNAT, ARHGEF18, QPRT, ZDHHC13, AKR1B10, GRIN3B, KYAT1, MPO, AKAP7, NSUN2, EMC9, LAS1L, ITFG1, PLCZ1, TMLHE, SYNE4, YES1, SLAMF9, SLC23A2, WASHC5, MAGT1, ACER2, C19orf81,
TSTD2, GPR84, MRGPRX1, KCNC4, CDK14, NDUFAB1, L2HGDH, KCNQ4, SYTL3, OR56A4, DCBLD1, C2, APOC4, CMKLR2, CLIP4, NARS1, ABHD11, MTCL1, CCDC121, GSS, PIP4P1, KCNH6, MFSD2A, MTRR, LSM2,
EIF2S3, NIPSNAP3A, ELOVL3, PPEF2, MBOAT1, EFCC1, BPIFA2, ATPSCKMT, MAGEH1, CHIA, ADGRG3, SPOCK1, CDYL2, SLC25A23, CREB3L3, FAM178B, CRYZ, MCEE, PSMD1, TREML1, DNAJC21, TCL1A, SURF2, MS4A6A, PHLDA1,
OAS1, TIMM9, C19orf53, PRCC, MUC13, XXYLT1, CCN4, TCIM, NFKBIE, PABPC5, RFC4, FLNB, IDH3G, PTPN20, NOL3, BCKDK, DDIT4, SLC4A1, SFN, GLTP, TUSC2, OR6K2, SPTY2D1, CDKAL1, ARL5A,
CYP1A2, GPR142, CPXM2, CGAS, LAPTM4A, P3H4, SIRT5, SLC30A4, GLS, IPO11, TEDC1, MMP27, PARP9, STRC, RHOD, RPS6KA6, VCL, IL23A, RALB, EXOSC7, FOXR2, PWWP2B, CCNK, DNAJB8, GNRH1,
MED14, ZMPSTE24, RCBTB2, SCAMP4, TMCC3, FBXO2, HAPLN1, TMCO4, BUD13, MSANTD3, CDK15, PELI2, PARP3, CRIPTO, FASTKD4, AAMP, PTGER2, PLSCR1, RASSF8, GNMT, METTL22, CD86, CD1D, PLPP2, POLD2,
BEST2, INPP5F, ARMH4, ZNF263, SCYL1, MASP2, POLR2B, ADAP1, TCAF2, MDK, SLC6A12, RPA3, HECTD1, XRCC4, AOX1, SHC4, C12orf71, ETV6, TXNRD2, EIF2B4, PSEN2, EXOSC3, MPDZ, ZNG1A, TMEM253,
DBP, RRP36, MB21D2, CD109, GLTPD2, SOWAHB, PCGF6, IFT43, NOC2L, HLA-DQA1, S100A16, ZC3H12D, CTF1, TMEM79, ECHS1, RPAP1, METRNL, PSMB8, ZNF511, ANLN, GABRP, TUBE1, MYL9, AP3S1, PYGL,
CCDC191, GFM2, ABCC2, CFAP263, ASPNAT, PRM3, RAB17, ARHGEF1, RPL18A, TXNDC11, NDUFS4, HSD17B2, AK4, RRAS, SPIC, TCF19, IL1R2, AADAT, CREBBP, TMEM63A, ZNF385A, ADAMTSL5, EFCAB11, STXBP1, VILL,
DNAJA2, SLC6A17, SDC3, TMEM140, BTN1A1, MFAP5, CAPN1, FRMD8, ALLC, MMP13, SELENOV, HIP1, LRSAM1, ADSS1, TMEM147, PHTF2, GPS2, NIT2, SEMA7A, MELTF, STEAP4, ERCC6L2, STMN4, TMEM65, COL5A2,
UBE2T, SMIM19, LAMTOR4, LMO2, ACADS, EBNA1BP2, KLK5, HGFAC, ITIH5, IL11RA, DGKI, GAS1, NEUROG1, CASTOR1, LEFTY2, RIOK1, UFSP2, INSL5, SNAP91, MPLKIP, IGF2BP1, VPS26B, LYSMD2, LRIT1, RBPMS2,
MYO1C, ZNF804B, CKM, HOXD9, TTC24, ZNF48, APPBP2, DPM3, GPN2, CCAR1, GJB4, NATD1, ALDH1L2, CCNB2, PAICS, GLUD1, UBA7, SMG5, EIF2AK3, SYPL1, SLC16A1, TMEM151B, CPVL, THBD, FNDC4,
UPK1B, USP1, PSMD11, TOP1, LAP3, SLC36A4, ZFTRAF1, NSD3, GFOD1, ITSN1, CLEC4A, KCNJ8, PTPN22, PLA2G2C, ZNF775, RPTOR, GCNT1, XRCC2, TBC1D10B, GSTM3, DNAJC8, SLC10A3, CHCHD2, C3, OSBPL10,
TIMM13, TTC23L, ZNF217, PLA2G15, ADH1C, TAF13, LCMT1, MINAR1, KCNRG, SYAP1, BMP8A, TLCD4, RAP1GDS1, PNPO, MRPS23, ST8SIA1, ITGA3, POLA1, PDGFRL, DTNBP1, DMTF1, ITFG2, ERICH1, ANTXR2, SPP1,
SNPH, UXT, RIN2, CCR10, VRK2, HSD17B13, BSPRY, DPPA4, RBM12, SUN2, IREB2, CMTM2, DVL1, YEATS2, FAM162B, PIK3R4, NHSL1, DCAF6, RNF182, CORO1B, NAA15, TBC1D24, ANO6, PKP1

Low expression (221):
MRO HPCAL4 MPP7 PRDM14 HPS1 TOLLIP DYDC2 PTPRA ADAM32 PCDHGB5 OPRK1 NTN3 ZNF585A SS18 FLRT3 BRCC3 GALNT14 MARVELD1 POU5F2 AJAP1 FUT9 FOXC1 CPNE7 ID1 SSUH2
SREK1 CCDC47 MTCH1 AHCYL1 VANGL1 IFT88 CA11 REG1B CDC16 FKBP5 SSMEM1 ST13 C8orf76 F13A1 RGN AMN1 CLSTN2 TWIST2 RPRM PIP4K2C PEA15 NAXE DNAH1 MGAT2 ADCY5
FAM167A DIP2A FGF13 SHOX2 LYPD1 BRD2 GREM2 DUS4L LAMC2 PPP1R3D SARAF RNF215 PCDHGA3 SLC1A2 ARGLU1 SLC36A2 IDH3A BPNT1 ANKS1B SH3RF1 CDK5RAP1 SH2D7 ABCC4 L3MBTL3 COG7
TRIM14 SH3PXD2B OR2T6 DNTTIP1 USP46 STRA13 CHCHD4 CLK4 CCNY SERBP1 TJP1 CHST11 CDC6 FAF2 PRPSAP1 PCDHGC4 CPSF6 PABPC1 PSME1 AMELY NALF1 GRIA1 SPEN KMT2C NLN
PCMTD2 GABRG3 CAMK1 GDPD1 ZNF664 GIGYF1 KIAA0319 GABBR1 COA5 ARL13A DAPK1 MED10 S100PBP DDX6 DLG4 SLC25A26 TLE4 PIGM MRTFB GALNT15 INS MSRB3 CLMN QPCTL NKPD1
EPHA6 MRTFA FLVCR1 TBX4 ANKRD39 WNT16 CSDE1 ASTN1 HNRNPC ANKRD46 BORCS6 DAGLA SHANK2 CDCA8 DENND4C AP3D1 SLC35F3 KMT2A HBEGF SPG21 VPS37D ING5 RAB3C HYOU1 NFKBIL1
PALM2AKAP2 FXYD7 WDR43 VASH1 SLITRK1 RBM7 NEUROG2 TMEM91 C12orf57 SLC16A13 DPY19L3 ZDHHC16 RIMS3 TM2D2 CCER1 PBX2 SNCB NRG3 SDHB SELENON FGGY PCDHGB6 FSTL4 ADAP2 OPHN1
FCGR1A SUSD4 TCERG1 SH2B1 NEDD1 CENPP PHAX RAB3D KLF6 TADA3 ZNF641 SYT16 SHISA6 RNF214 NWD1 TMEM68 JADE3 SYNPO2L RPS8 ADARB2 SPOP TRIM11 AUTS2 RER1 GPR162
FXYD6 WIPF2 MMD ANKRD34A GNL3L VPS36 ANKS4B LIMD2 ADAMTS20 TUBGCP4 ASIC2 GAB2 ERBIN SEMA5A DNM1 C1QTNF9B COQ9 ZNF865 KHDRBS2 EFHC1 AP3M2
